female meiosis I
Gallus gallus, Gene Ontology annotations

The cell cycle process in which the first meiotic division occurs in the female germline.

Identifier: GO:0007144
Synonyms: female meiosis I nuclear division
Parent terms: is a meiosis I; is a female meiotic nuclear division
Child terms with annotated genes: spindle assembly involved in female meiosis I (1)
Aspect: biological process
Evidence codes: IBA biological aspect of ancestor; IEA electronic annotation

Genes annotated directly (4):
- DMC1 (DNA meiotic recombinase 1): involved in, IEA
- HSF2BP (heat shock transcription factor 2 binding protein): involved in, IEA
- LOC769510 (uncharacterized LOC769510): involved in, IBA
- MEIOC (meiosis specific with coiled-coil domain): involved in, IBA; IEA

Further genes annotated to more specific terms (1):
NDC80
